Organism: Homo sapiens
Source: Enrichr
Each entry lists genes read from a pathway figure of a published paper.

## PMC6073766 F1
Genes: MTHFD2, MLST8, TFEB, ULK1, RICTOR, DEPTOR, MTOR

## PMC6075432 F14
Genes: ATG16L1, MTOR, ATG5, ATG13, ATG12

## PMC6076434 F8
Genes: TLR2, MYD88, IRF3, TIRAP, IRF7, TLR4

## PMC6077868 F7
Genes: SMAD3, SMAD2, SMAD4, SPHK1, MTOR

## PMC6078129 F1
Genes: FAS, TRADD, BAX, FADD, BID

## PMC6078129 F2
Genes: TLR2, FAS, BAX, FADD, MLKL, BID

## PMC3689575 F1
Genes: AR, AMN, RDX, RALA, REL, LBR

## PMC6079124 F1
Genes: RELA, STAT3, IRAK1, PTEN, JAK2

## PMC7405480 F3
Genes: PHLPP1, SMURF1, WWP1, PTEN, DAB2IP

## PMC6080105 F1
Genes: NOTCH3, POLR3D, CDH1, AGO1, EZH2

## PMC7918750 F3
Genes: SMAD3, IL6, NAB1, ACVR1B, CD34

## PMC6082538 F6
Genes: HIP1, C6, GDA, SIT1, GPD1, PES1, ECE1, TOP1

## PMC6082928 F3
Genes: IK, STAT3, ATM, JAK3, EGFR

## PMC5270476 F1
Genes: GSK3B, DAB1, LIMK1, CRK, VLDLR, MTOR, CDC42

## PMC7864484 F2
Genes: GSDMD, CASP8, CASP7, IRF8, CASP3, NLRC4, MLKL, CASP1

## PMC6484401 F1
Genes: SHARPIN, SP1, JUN, HTT, OTULIN

## PMC5821903 F1
Genes: AR, GHR, SMAD2, IGF1, MTOR, IGF1R, JAK2

## PMC6085137 F1
Genes: CD86, CD80, CCR7, RICTOR, MTOR, ICAM1, FOXO1

## PMC6085483 F2
Genes: TIGAR, SCO2, MYC, AKT1, PTEN, GLS, HIF1A, MTOR

## PMC6085545 F8
Genes: FGF7, EGF, SCGB1A1, FGF10, AQP5

## PMC6085621 F7
Genes: APC, CCND1, MYC, LRP6, AXIN2, LRP5

## PMC6086351 F1
Genes: AR, RB1, ERBB2, TP53, EGFR

## PMC6086774 F1
Genes: ACLY, TG, CAT, FASN, ACSL1, CD36

## PMC6086983 F4
Genes: ACD, TG, PC, DGAT2, PCX, FAS, LPCAT3, CD36

## PMC6087481 F2
Genes: STAT1, STAT2, IRF9, TYK2, IFNAR1, JAK1, IFNAR2

## PMC6087588 F2
Genes: PPARA, ADIPOR1, VCAM1, ADIPOR2, ICAM1

## PMC2769250 F3a
Genes: ALAD, UROD, ABCB6, UROS, CPOX

## PMC6089846 F5
Genes: AR, JUN, RHEB, PTEN, TSC2, TSC1, FKBP5, MTOR

## PMC6089847 F2
Genes: CD86, CD80, CTLA4, HAVCR2, TIGIT

## PMC6089851 F2
Genes: SRC, JUN, MYC, FOS, FYN, GRB2

## PMC6090045 F1
Genes: PFKFB3, G6PD, CPT2, G6PDX, FAS, ASNS, F2

## PMC4822853 F3
Genes: TGFB1, IL22, IL4, IL20, IL6, IL27, IL22B, IFNG

## PMC4133953 F8
Genes: CDK6, CDK4, CDK2, CDC25A, CDK1, FOXO1, CDC25C

## PMC6090926 F1
Genes: LRRK2, BAX, RAC1, MTOR, CDC42

## PMC3607745 F2
Genes: CXCL10, AR, CD4, CXCR2, STAT4, TLR4

## PMC5662495 F2
Genes: DAP3, XIAP, BAX, FADD, TNF, BID

## PMC6092675 F8
Genes: SMAD2, SMAD4, CCN2, MTOR, TGFBR1

## PMC6092802 F7
Genes: MDC1, CHEK1, CHEK2, HUS1, TOPBP1, RAD17, BRCA1

## PMC6093675 F6
Genes: GSK3B, DPYSL5, CTNNBIP1, CTNNB1, RASSF8, AMOTL2

## PMC6093783 F31
Genes: POLE, POLK, POLM, POLL, POLG, POLH


Collection: PFOCR Pathways 2023
